Pathway: Galactitol and Galactonate Degradation
Species: Homo sapiens
Database: SMPDB, Enrichment Map gene sets
Identifier: SMP0000840

Genes (14):
dgoA, dgoD, dgoK, dgoT, GATB, GATC, gatD, gatY, gatZ, kbaY, kbaZ, pfkB, ptsH, QRSL1
